ureter morphogenesis
Bos taurus, Gene Ontology annotations

The process in which the anatomical structures of the ureter are generated and organized. The ureter is a muscular tube that transports urine from the kidney to the urinary bladder.

Identifier: GO:0072197
Parent terms: is a animal organ morphogenesis; is a tube morphogenesis; part of ureter development
Aspect: biological process
Evidence codes: IEA electronic annotation

Genes annotated directly (1):
- BMP4 (bone morphogenetic protein 4): involved in, IEA
